Organism: Arabidopsis thaliana
Source: Gene Ontology annotations
Aspect: biological process
Evidence codes: IMP mutant phenotype

Genes annotated directly (2):
- DOX1 (Peroxidase superfamily protein): acts upstream of or within, IMP PMID:24214535
- RD20 (Caleosin-related family protein): acts upstream of or within, IMP PMID:24214535

GO term: (R)-2-hydroxy-alpha-linolenic acid biosynthetic process
The chemical reactions and pathways resulting in the formation of (R)-2-hydroxy-alpha-linolenic acid.
Identifier: GO:1902609
Synonyms: (R)-2-hydroxy-alpha-linolenic acid anabolism; (R)-2-hydroxy-alpha-linolenic acid biosynthesis; (R)-2-hydroxy-alpha-linolenic acid formation; (R)-2-hydroxy-alpha-linolenic acid synthesis
Parent terms: is a unsaturated fatty acid biosynthetic process; is a long-chain fatty acid biosynthetic process
